GO term: K48-linked polyubiquitin modification-dependent protein binding
Species: Macaca mulatta
Database: Gene Ontology annotations
Description: Binding to a protein upon poly-ubiquitination formed by linkages between lysine residues at position 48 in the target protein.
Identifier: GO:0036435
Parent terms: is a polyubiquitin modification-dependent protein binding
Aspect: molecular function
Evidence codes: IBA biological aspect of ancestor; IEA electronic annotation

Genes annotated directly (2):
- RNF31 (ring finger protein 31): enables, IBA
- UBXN1 (UBX domain protein 1): enables, IBA; IEA

Genes annotated directly: enables, IEA (7):
- IKBKE (inhibitor of nuclear factor kappa B kinase subunit epsilon)
- MINDY1 (MINDY lysine 48 deubiquitinase 1)
- MINDY2 (MINDY lysine 48 deubiquitinase 2)
- UBQLN4 (ubiquilin 4)
- UFD1 (ubiquitin recognition factor in ER associated degradation 1)
- VCP (valosin containing protein)
- ZFAND2B (zinc finger AN1-type containing 2B)
